Organism: Homo sapiens
Source: Harmonizome dataset GWASdb SNP-Disease Associations
Set type: disease
Association: gene-disease associations by manual GWAS curation
Measurement: genetic association by data aggregation from genome-wide association and other genetic association studies

Genes (92):
HERC2, MC1R, IRF4, FANCA, CDK10, OCA2, AFG3L1P, ZNF276, DPEP1, SPATA33, TCHH, SPIRE2, TPCN2, AR, CHMP1A, DEF8, PRDM7, DBNDD1, EDA2R, SLC45A2, ANKRD11, CDK5RAP1, SPATA2L, CPNE7, SPG7,
TUBB3, OPHN1, CCDST, HEPH, DRC4, SLC24A4, ZNF778, CENPBD1P, EXOC2, FRAS1, THADA, KIRREL3, WNT10A, EPAS1, TSHR, HDAC9, IL2RA, CIROZ, TSBP1, SPPL2C, SLC14A2, SLC16A12, MAPT, MAPT-AS1, KANSL1,
LOC100288310, CRHR1, MALRD1, STX17, ITK, ST8SIA5, NTM, APOLD1, ST3GAL3, CPVL, MICA, MUCL3, IQSEC3, ZNF217, OPCML, ALPK1, BTNL2, ZNF407, EHMT2, ACOX1, STARD13, UNC5C, THSD4, DCBLD1, MBNL2,
FNDC3B, SERPINB8, ST3GAL1, AFG2A, ALAD, ACAP2, CSMD1, PHLDB2, ZBTB16, ITSN2, EPB41L4A, TMEM215, SGK1, THRB, LGALS14, ZNF677, UBE2E2

Set: hair disease
An integumentary system disease that is located_in hair. (Human Disease Ontology, DOID_421)
Link: http://jjwanglab.org/gwasdb/gwasdb2/gwasdb2/go_trait/DOID:421
